Gene list: CREB1 26743006 Chip-Seq LNCaP-abl Human
Species: Homo sapiens
Database: Enrichr library ChEA 2022
Study: PMID:26743006
Set type: target genes near binding peaks of a transcription factor in ChIP experiments
Resource: https://maayanlab.cloud/chea3/

Genes (1626):
AAAS, AASDHPPT, ABCA7, ABTB2, ACACA, ACADM, ACAP3, ACBD5, ACBD6, ACBD7, ACE, ACOT2, ACOX2, ACP6, ACSM1, ACSS2, ACTR6, ACTR8, ACVR1B, ACVR2A, ADAMTS1, ADCY4, ADM, ADORA3, ADPRH,
ADRA2A, ADRB1, AEN, AFAP1L2, AFF1, AGL, AGPAT1, AGRN, AGTRAP, AHCTF1, AHDC1, AHSG, AKIRIN1, AKNA, AKR1C3, AKT1, ALDOA, ALKBH5, ALOXE3, AMBRA1, AMHR2, AMMECR1L, AMPD2, ANGEL2, ANKAR,
ANKRD1, ANKRD13D, ANKRD2, ANKRD28, ANP32A, ANP32B, ANTXRL, AP1S1, AP4E1, APH1A, APLP1, APOA1, APOB, AQP5, ARF1, ARF3, ARFGAP2, ARGLU1, ARHGAP11B, ARHGAP21, ARHGAP28, ARHGAP29, ARHGAP40, ARHGEF1, ARHGEF16,
ARHGEF17, ARHGEF37, ARID1A, ARID1B, ARID2, ARID5B, ARL5B, ARL6IP4, ARMC5, ARMC7, ARNT, ARPC1B, ARRDC2, ARSD, ASB13, ASCL2, ASF1B, ASGR1, ASH1L, ASPM, ATAD3A, ATAD3B, ATCAY, ATF6, ATG2B,
ATG4C, ATG4D, ATP12A, ATP1B1, ATP2C1, ATP8A1, ATP8B2, ATP8B3, ATP9A, ATXN7L2, ATXN7L3, AURKAIP1, AVPR1B, B3GAT2, B3GNT3, B3GNT6, B4GALNT3, B4GALT6, BAG3, BAHCC1, BAIAP2, BAIAP2L1, BAIAP2L2, BAIAP3, BAZ2A,
BAZ2B, BCAS2, BCAS4, BCL10, BCL11B, BCL2, BCL2L11, BCL7A, BCL7C, BCL9L, BDH1, BEND3, BEND4, BEST1, BEST4, BEX1, BFSP1, BHLHA9, BHLHE41, BIK, BLOC1S2, BMP6, BMP8A, BMS1, BOLA1,
BPI, BRD1, BRD2, BRSK2, BTAF1, BTBD16, BTC, BTF3L4, C2CD4B, CA11, CACNA1E, CACNA1S, CACNB2, CACNB3, CACNG7, CACYBP, CALM1, CALML4, CALML5, CALY, CAMK2N1, CAMKK2, CAMTA1, CANT1, CAP1,
CAPN2, CAPNS1, CAPRIN2, CASP7, CASP9, CASQ1, CASZ1, CBFB, CBX4, CBY3, CCDC43, CCDC88B, CCDC88C, CCDC9, CCIN, CCK, CCL1, CCL27, CCND1, CCNJL, CCNO, CCNY, CCR4, CCRL2, CD160,
CD177, CD1D, CD2BP2, CD300LG, CD37, CD44, CD58, CD74, CD81, CD9, CDC14A, CDC20, CDC34, CDC42SE2, CDCA7L, CDCA8, CDH13, CDH24, CDHR1, CDIPT, CDK11A, CDK2AP2, CDKL1, CDKN1A, CDKN2C,
CDR2L, CDV3, CEACAM3, CEBPB, CEBPE, CELF3, CELSR2, CELSR3, CFL1, CFLAR, CHADL, CHAF1A, CHD1, CHD2, CHD3, CHD4, CHEK1, CHGA, CHMP7, CHRDL2, CHRM5, CHRNA4, CHRNA9, CIT, CLCA1,
CLCF1, CLCN6, CLDN3, CLDN4, CLDN7, CLDND2, CLEC11A, CLEC1A, CLEC4E, CLIC4, CLK3, CLN8, CLOCK, CLSPN, CLSTN1, CLU, CMPK1, CMPK2, CMTM3, CMTM5, CNIH2, CNIH4, CNN1, CNN3, CNOT2,
CNPY1, COL14A1, COL16A1, COL1A1, COL1A2, COL9A2, COMMD7, COMT, COMTD1, COPS8, COX6A1, COXFA4L2, CPT1A, CPT2, CRABP2, CREB3L1, CREBBP, CREBZF, CREG1, CREM, CRIM1, CRIP2, CRLS1, CRNKL1, CRY2,
CRYBA2, CSDE1, CSF3, CSRNP1, CSRP1, CTBS, CTDSP1, CTDSP2, CTDSPL, CTH, CTNNAL1, CTSK, CTXN1, CUEDC1, CYB5R2, CYB5R5, CYGB, CYP20A1, CYP2D6, CYTH3, CYTIP, DAAM2, DACT2, DAND5, DAPK3,
DBNDD2, DCAF4, DCAF5, DCAF8, DCDC2, DDAH1, DDN, DDX1, DDX3Y, DDX56, DDX6, DEF6, DENND2A, DENND2D, DENND4B, DFFA, DFFB, DGKH, DHCR24, DHDDS, DHRS3, DIABLO, DIP2C, DLAT, DLG4,
DLK2, DLL3, DLX4, DNAH2, DNAH5, DNAH9, DNAJB12, DNAJC1, DNAJC15, DNAJC22, DNAJC7, DNASE1L3, DOCK2, DOCK3, DOCK7, DOCK9, DOK7, DOT1L, DPEP1, DPH2, DPM2, DPYSL4, DRAM2, DSP, DSTYK,
DTX4, DUSP2, DUSP4, DUSP7, DVL1, DYRK2, E2F2, EBF3, ECHDC2, ECHS1, EDDM3A, EDEM3, EDN2, EEF1A2, EEIG2, EFEMP2, EFNA1, EFNA5, EFNB2, EGLN1, EGR2, EGR3, EHBP1, EIF2B5, EIF4B,
EIF4EBP1, EIF5, ELANE, ELAVL3, ELF5, ELK4, ELL3, ELOVL3, EMILIN1, EML6, ENO1, ENPP7, EPB41, EPC1, EPC2, EPHA10, EPHA2, EPN3, EPPK1, EPS8L2, ERC1, ERGIC1, ERRFI1, ESAM, ESRP2,
ESYT1, ETFA, ETS2, ETV2, ETV6, EVI5L, EXOSC10, EXOSC2, FADS1, FAF1, FAM111B, FAM24A, FAM3A, FAM76A, FAM78A, FANK1, FAR2, FAT1, FAT4, FBXL15, FBXL22, FBXL3, FBXL8, FBXO32, FBXO42,
FBXO6, FCRLB, FDX1, FER, FFAR1, FGB, FGF18, FGFBP3, FGFR2, FGGY, FGL2, FICD, FKBP11, FKBP2, FKBP4, FLAD1, FLNA, FLNB, FMNL1, FNBP1L, FNBP4, FOSB, FOXB1, FOXC2, FOXD2,
FOXD3, FOXH1, FOXI3, FOXJ3, FOXN1, FOXN3, FOXN4, FOXRED2, FOXS1, FRRS1, FSCN2, FSTL3, FSTL4, FTH1, FTL, FUBP1, FUCA1, FUT1, FUT4, FUZ, FXYD7, FZD4, FZD7, FZD8, FZR1,
GABPB2, GADD45A, GADD45B, GAL3ST3, GALC, GALNT10, GALNT9, GATA2, GATAD1, GCLC, GCLM, GDF15, GDF5, GDPD5, GET4, GFRA1, GFRA3, GFRA4, GGA1, GLI1, GLRX2, GLS, GLS2, GLYATL1, GMEB2,
GNAI2, GNB1, GNB3, GNG12, GNG3, GOT1, GPATCH3, GPBP1L1, GPD2, GPN2, GPR137C, GPR142, GPR153, GPR157, GPR158, GPR17, GPR19, GPR3, GPR37L1, GPRASP2, GPRC5B, GPRC5C, GPRIN2, GPT2, GPX3,
GRB14, GRB2, GRB7, GRHL1, GRIN2D, GRIN3B, GRK5, GSDMA, GSG1, GSTK1, GSTM3, GTF2A1, GTF2B, GTF3A, GZF1, GZMK, H6PD, HAGHL, HAO1, HAO2, HAP1, HAPLN2, HAPLN3, HBG2, HCFC1R1,
HCN2, HDAC1, HDDC3, HECTD1, HECTD3, HEG1, HELLS, HES3, HES4, HES6, HES7, HEXIM1, HFM1, HIF3A, HIPK3, HK1, HK2, HLA-DQB1, HMBS, HMG20B, HMGB1, HMGB2, HMGN2, HMGN3, HNRNPA1,
HNRNPL, HNRNPR, HNRNPU, HOMER3, HOOK2, HOXA11, HOXA3, HOXA6, HOXB6, HOXC13, HOXC4, HP1BP3, HPCA, HRAS, HRC, HS6ST1, HSBP1L1, HSD17B1, HTR2A, HTR3B, HUWE1, HYI, ICAM1, ICMT, ICOSLG,
ID2, ID3, IDH1, IER2, IER5L, IFFO1, IFFO2, IFI27, IFI6, IFIT1B, IGF1, IGF1R, IGF2BP3, IGSF8, IGSF9, IHH, IL11RA, IL17D, IL20, IL24, IL26, ILF2, IMMT, IMP3, IMPA2,
INA, INF2, ING1, INHBB, INHBC, INPP5A, INPPL1, INSIG1, INSM2, INSR, IP6K3, IPO4, IPO9, IQCC, IRF2BP1, IRF2BP2, IRF5, IRF7, IRGM, IRS1, ISG15, ITGA2B, ITLN2, ITPKB, IVNS1ABP,
JAG2, JAZF1, JMJD1C, JUN, KANK2, KAT2B, KAT5, KATNB1, KAZALD1, KBTBD11, KBTBD13, KCNAB2, KCNC3, KCNC4, KCND3, KCNG3, KCNH1, KCNH2, KCNIP4, KCNJ11, KCNJ9, KCNK13, KCNK17, KCNK9, KCNN1,
KCNN3, KCNQ4, KCNS3, KDELR1, KDELR2, KDM1A, KDM1B, KDM4A, KDM5B, KDM6B, KIAA1217, KIAA2013, KIF11, KIF1B, KIF26B, KIF5B, KIT, KLF10, KLF6, KLHDC8A, KLHDC9, KLHL17, KLHL2, KLHL21, KLHL27,
KLHL30, KLK2, KLK3, KLK4, KLK8, KRT18, KRT2, KRT8, KRTAP13-4, KRTCAP2, KSR2, KTI12, L3MBTL3, LAG3, LAMB3, LAMC1, LAMC2, LBR, LCN15, LDHA, LDLR, LDLRAD1, LHFPL4, LHX9, LIMD1,
LIN54, LMAN1, LMAN1L, LMO4, LMTK3, LOC93622, LONRF1, LOXL1, LPIN1, LRCH1, LRFN5, LRIG3, LRP1, LRP2, LRP4, LRRC1, LRRC14B, LRRC24, LRRC25, LRRC37A3, LRRC47, LRRC69, LRRC8B, LRRFIP1, LSM12,
LTB, LTBP2, LTC4S, LY6G6D, LYNX1, LYPD3, MAFA, MAGI3, MAL, MAL2, MALL, MAMSTR, MAN1A2, MAN1C1, MANEAL, MAP1LC3A, MAP1LC3B, MAP2K3, MAP3K6, MAP4K4, MAP7D1, MAPK11, MAPKAPK2, MAPKAPK5, MARCKS,
MARVELD1, MAS1L, MAST1, MATN4, MAZ, MBOAT2, MBOAT7, MC3R, MCAM, MCF2L2, MCL1, MCOLN3, MCRS1, MECOM, MECR, MED12L, MED17, MED18, MED25, MEF2A, MEF2D, MEGF11, MEI1, MEN1, MESP1,
MEX3A, MFN2, MFSD2A, MGAT4B, MIA3, MIB1, MIB2, MICA, MICALL2, MIF, MIIP, MINPP1, MKI67, MKNK2, MKX, MLLT10, MLLT3, MLLT6, MME, MMP10, MMP15, MMP28, MMS19, MORF4L1, MORN3,
MOV10, MPG, MPRIP, MPV17, MRPL20, MRPS15, MRPS2, MSH3, MSH5, MSL2, MSL3, MSTO1, MTCH1, MTF1, MTFMT, MTMR1, MTMR11, MTOR, MTR, MTX1, MUTYH, MXRA8, MYADM, MYBPC2, MYBPC3,
MYBPHL, MYCBP, MYCBP2, MYF6, MYH14, MYL12B, MYL5, MYO18A, MYO1C, MYO1D, MYOZ3, NADK, NANOS1, NANOS3, NAPSA, NASP, NBEAL2, NBPF10, NBPF15, NBR1, NCF4, NCOA4, NDEL1, NDST2, NDUFB7,
NDUFC2, NDUFS2, NDUFV2, NECAP2, NEDD9, NEGR1, NEIL1, NEK7, NETO2, NEURL3, NEUROD1, NFE2L2, NFIA, NFIB, NFRKB, NHERF2, NIPAL2, NIPAL3, NIPSNAP3B, NIT1, NKD2, NKX2-3, NKX2-8, NME3, NMNAT1,
NOC2L, NOL3, NOL9, NOVA1, NPAS4, NPBWR1, NPFF, NPHP4, NPL, NPPB, NPW, NR1D1, NR1D2, NR1I3, NR5A2, NRARP, NRL, NRP1, NRSN2, NRTN, NSFL1C, NSUN4, NTN3, NTRK1, NUAK2,
NUCKS1, NUDC, NUDT3, NUP210L, NUPR1, NXN, NXPH4, NXT2, OAZ1, ODC1, ODF2, OIT3, OLFM2, OMA1, OR2A7, OR51D1, OR51E2, OR56A4, OSCP1, OSGIN1, OSR1, OTOR, OTUB1, OTUD3, P2RX1,
P2RX2, P2RX4, PABPC4, PABPN1, PACSIN3, PADI2, PAFAH2, PAN3, PANK1, PANK4, PANX2, PAQR4, PARD3, PARK7, PARVA, PATZ1, PAX9, PBX1, PBX3, PCBD1, PCBP3, PCDH8, PCF11, PCSK1, PDCD4,
PDE1B, PDE4A, PDE4C, PDE4DIP, PDE6G, PDGFRA, PDIK1L, PDLIM5, PDPR, PDZK1IP1, PEAR1, PEBP4, PECAM1, PEG10, PER1, PER3, PEX10, PFKFB3, PFKFB4, PFKM, PFN3, PGAM1, PGD, PGM2L1, PGRMC1,
PHACTR4, PHC1, PHC2, PHF13, PHF21A, PHGDH, PHGR1, PHKB, PHLDA2, PHLDB2, PHLDB3, PHOX2A, PHTF1, PHYH, PHYHD1, PHYHIP, PI4KB, PIAS3, PIGT, PIGV, PIGZ, PIK3C2B, PIK3IP1, PIK3R1, PIK3R3,
PIP5K1A, PITPNC1, PKMYT1, PKNOX2, PKP1, PKP2, PKP4, PLA2G1B, PLA2G4F, PLAGL2, PLBD1, PLEK, PLEKHA6, PLEKHG2, PLEKHG4, PLEKHG5, PLEKHN1, PLIN1, PLOD1, PLXDC1, PLXNB2, PLXNC1, PM20D2, PMF1, PMP22,
PNKP, PNPLA2, PNRC2, POGZ, POLG2, POLR3E, POP5, POU1F1, POU3F2, POU4F2, PPA1, PPARGC1B, PPM1A, PPM1B, PPM1K, PPOX, PPP1R14B, PPP1R1C, PPP1R2, PPP1R8, PPP2R5B, PPP2R5C, PPT1, PPY, PRCC,
PRCD, PRDM7, PRDX6, PRKACA, PRKAG2, PRKCH, PRLHR, PRMT6, PROM2, PROX1, PRP4K, PRPF19, PRPH, PRPSAP2, PRR12, PRR18, PRR7, PRRG4, PRSS16, PRSS41, PSCA, PSMB10, PSMD1, PSORS1C2, PSRC1,
PTBP2, PTCH1, PTDSS2, PTGER1, PTGFRN, PTH2, PTK2B, PTMS, PTP4A2, PTPN12, PTPN13, PTPN14, PTPRG, PTPRU, PUM1, QSER1, QSOX1, RAB20, RAB24, RAB36, RABEP2, RAC3, RAD54L, RAD54L2, RAI1,
RALGPS2, RAMP1, RAMP3, RANBP3L, RAP1GAP, RAPGEF3, RARA, RASA1, RASAL3, RASD1, RASGEF1C, RASGRF1, RASIP1, RASSF10, RAVER1, RAVER2, RB1CC1, RBBP4, RBL2, RBM17, RBM26, RBM47, RBMXL1, RBP3, RCAN3,
RCC1, RCC2, RCOR1, RCOR3, RCVRN, REG4, REM2, REN, RER1, RERE, RFPL2, RFX7, RGMA, RGS10, RHCG, RHOC, RHOD, RHOF, RHOG, RHOU, RHOV, RIMS3, RNASE1, RNASEL, RND1,
RNF138, RNF145, RNF157, RNF19B, RNF207, RNF208, RNF24, ROR2, RPF1, RPL14, RPL36, RPN2, RPP25, RPS19BP1, RPS6KA4, RPS8, RRM2, RRP12, RS1, RSPO4, RTBDN, S100A1, S100A11, S100A2, S100P,
S100PBP, SAMD1, SAMD11, SAMD13, SAP130, SARM1, SATB2, SAV1, SBDS, SCAMP3, SCGB1C1, SCGB1D2, SCN5A, SCN8A, SCO2, SDCBP2, SDF4, SEC23A, SECTM1, SELL, SEMA4D, SEPHS1, SERBP1, SERINC2, SERPINA6,
SERPIND1, SERPINH1, SERTAD3, SESN1, SESN2, SETBP1, SETDB1, SF3B4, SFMBT2, SFN, SFPQ, SFRP2, SFTPA2, SFXN3, SGCA, SGMS1, SGSM3, SH3BGRL3, SH3BP5L, SHC2, SHC3, SHF, SIAH1, SIN3A, SIRAL2,
SIRPG, SIX4, SIX5, SKI, SLAIN1, SLAMF9, SLC11A2, SLC16A6, SLC22A17, SLC22A23, SLC25A16, SLC25A22, SLC25A25, SLC25A33, SLC25A35, SLC26A5, SLC26A9, SLC29A1, SLC2A1, SLC2A11, SLC2A4, SLC2A4RG, SLC30A1, SLC35A3, SLC35C1,
SLC35D1, SLC35E4, SLC35F2, SLC35F3, SLC37A4, SLC38A10, SLC38A2, SLC39A1, SLC39A4, SLC39A8, SLC45A3, SLC4A9, SLC61A1, SLC6A8, SLC6A9, SLC7A1, SLC7A5, SLC7A7, SLC9A1, SLC9D1, SLCO3A1, SLCO5A1, SLK, SLMAP, SMAD1,
SMAD7, SMAGP, SMAP2, SMARCA2, SMG5, SMG7, SMYD2, SNAI2, SNAI3, SNAP23, SNAPC2, SNUPN, SNX22, SNX33, SOCS2, SOCS3, SORT1, SOS1, SOX12, SOX13, SP1, SP100, SP9, SPAG7, SPATA20,
SPATA2L, SPATS2L, SPEN, SPG7, SPHK1, SPIC, SPOPL, SPPL2A, SPR, SPRR3, SPRY1, SPRY2, SPSB2, SPTBN4, SQSTM1, SRBD1, SREBF1, SRF, SRGAP1, SRL, SS18, SSBP3, SSH1, SSU72, SSX2IP,
ST3GAL4, STAG2, STARD7, STC2, STIM2, STIP1, STMN1, STON2, STX16, STXBP1, SULF1, SUV39H2, SV2A, SYCP2, SYDE2, SYF2, SYNGR3, SYNM, SYT3, SYT4, SYT5, TAF12, TAF5, TARBP1, TARDBP,
TBC1D10B, TBC1D12, TBC1D24, TBC1D4, TBK1, TBKBP1, TBL1X, TBX10, TCF3, TCF7, TCIRG1, TESK2, TEX264, TFAP2B, TFAP2C, TFEB, TGM4, THAP3, THBS4, TIGD2, TIGD3, TIPE2, TLE1, TLE3, TLN2,
TLX3, TM4SF20, TMBIM1, TMBIM4, TMCO1, TMEM102, TMEM107, TMEM117, TMEM121, TMEM125, TMEM135, TMEM143, TMEM150B, TMEM201, TMEM205, TMEM231, TMEM39B, TMEM52, TMEM54, TMEM59, TMEM63A, TMEM87A, TMEM87B, TMEM88, TMOD2,
TNFAIP2, TNNI3, TNPO2, TNS4, TOB1, TOB2, TOPORS, TOR3A, TP53, TPD52L1, TPM3, TPRG1L, TPRKB, TRABD, TRDMT1, TRIB3, TRIM45, TRIM55, TRIM6, TRIM62, TRIM7, TRIM8, TRNAU1AP, TRNP1, TSC22D1,
TSC22D3, TSEN54, TSPAN1, TSPAN16, TSPAN5, TSSC4, TSTD1, TTBK1, TTC39B, TTC39C, TTLL7, TUBA1B, TUBA4B, TUBB3, TUBB6, TUFT1, TXN, TXNRD1, TYSND1, UBC, UBE2C, UBE2G1, UBE2H, UBE2J2, UBE2V1,
UBE4B, UBIAD1, UBR4, UBTF, UBXN11, UBXN6, UCK2, UFC1, UGT2B7, UNC119, UNC119B, UNC45B, UNC5B, USF2, USHBP1, USP11, USP15, USP46, USP47, USP48, UTY, VAMP3, VANGL1, VASP, VEPH1,
VILL, VIM, VIPR2, VPS45, VSIG10L, VSTM2B, VWA1, VWA3A, VWC2L, WAC, WARS2, WASF2, WDR26, WDR47, WDR5, WDR74, WDR89, WDTC1, WHAMM, WNK1, WNK2, WNT7B, WSCD1, WWC1, XBP1,
XIRP1, XKR8, YAF2, YBX1, YDJC, YEATS4, YJEFN3, YY1, ZBTB16, ZBTB17, ZBTB25, ZBTB4, ZBTB40, ZBTB41, ZBTB47, ZBTB48, ZBTB7A, ZBTB7B, ZBTB8A, ZC3H12C, ZDHHC14, ZDHHC18, ZFAND3, ZFP36, ZFP90,
ZFPM1, ZFYVE9, ZIC2, ZIC5, ZMPSTE24, ZMYM1, ZMYM2, ZMYM4, ZMYM6, ZMYND12, ZNF181, ZNF236, ZNF24, ZNF248, ZNF281, ZNF329, ZNF365, ZNF367, ZNF384, ZNF385A, ZNF446, ZNF491, ZNF500, ZNF512B, ZNF516,
ZNF518A, ZNF550, ZNF567, ZNF639, ZNF646, ZNF648, ZNF672, ZNF678, ZNF687, ZNF692, ZNF697, ZNF717, ZNF736, ZNF750, ZNF821, ZNF839, ZNF853, ZNF878, ZNHIT2, ZNHIT3, ZNHIT6, ZP3, ZRANB2, ZSWIM5, ZYG11B,
ZZZ3
